# VERATRIC ACID

Organism: Homo sapiens
Source: Probes & Drugs

Targets (9):
- CA1 (carbonic anhydrase 1): biochemical pActivity 5.17
- CA12 (carbonic anhydrase 12): biochemical pActivity 5.17
- CA14 (carbonic anhydrase 14): biochemical pActivity 6.13
- CA2 (carbonic anhydrase 2): biochemical pActivity 5.21
- CA4 (carbonic anhydrase 4): biochemical pActivity 5.19
- CA6 (carbonic anhydrase 6): biochemical pActivity 4.61
- CA7 (carbonic anhydrase 7): biochemical pActivity 5.15
- CA9 (carbonic anhydrase 9): biochemical pActivity 5.08
- TPMT (thiopurine S-methyltransferase): biochemical pActivity 4.0
